GO term: N-box binding
Species: Sus scrofa
Database: Gene Ontology annotations
Description: Binding to an N-box, a DNA motif with the consensus sequence CACNAG that is found in the promoters of genes expressed preferentially at synapses.
Identifier: GO:0071820
Synonyms: N box binding; N-box promoter binding
Parent terms: is a RNA polymerase II cis-regulatory region sequence-specific DNA binding
Aspect: molecular function
Evidence codes: IBA biological aspect of ancestor; IEA electronic annotation

Genes annotated directly (1):
- HES1 (hes family bHLH transcription factor 1): enables, IBA; IEA
